Organism: Rattus norvegicus
Source: Rat Genome Database disease ontology annotations
Evidence codes: ISO sequence orthology

Genes annotated directly (1):
- Ntn1 (netrin 1): ISO from ClinVar; ISO from OMIM

Disease: mirror movements 4
A congenital mirror movement disorder that has material basis in heterozygous mutation in the NTN1 gene on chromosome 17p13.
Identifier: DOID:0070638
Synonyms: MRMV4
Parent terms: is a autosomal dominant disease; is a congenital mirror movement disorder; is a Dyskinesias
